Organism: Mus musculus
Source: miEAA, miRWalk GO mature

microRNAs (7):
- mmu-miR-136-5p
- mmu-miR-26a-5p
- mmu-miR-297a-5p
- mmu-miR-30e-5p
- mmu-miR-324-3p
- mmu-miR-34b-5p
- mmu-miR-7b-5p

microRNA set: GO0004653 polypeptide n acetylgalactosaminyltransferase activity
